Organism: Drosophila melanogaster
Source: FlyBase phenotype annotations (phenotypic class, or the anatomical structure affected)
Aspect: phenotypic class

Genes whose perturbation gives this phenotype (15):
- plum (plum): plum<Δ1> (adult stage, recessive) PMID:38380256
- rumpel (rumpel): rumpel<Δ+Cherry> PMID:34897385
- Obp56h (Odorant-binding protein 56h): Obp56h<DsRed> (adult stage) PMID:36454098
- Uhg4 (U snoRNA host gene 4): Uhg4<208-ΔF> (adult stage) PMID:36451091; Uhg4<208-ΔA> (adult stage) PMID:36451091; Uhg4<208-ΔG> (adult stage) PMID:36451091
- rut (rutabaga): Adcy1<rut-2080> (adult stage) PMID:39333212
- brp (bruchpilot): brp<+t83.4> (adult stage) PMID:36469518
- Gabat (gamma-aminobutyric acid transaminase): Gabat<PL00338> (adult stage) PMID:36869584
- mir-276a (mir-276a stem loop): mir-276a<KO> PMID:33337563
- Gat (GABA transporter): Gat<33-1> (adult stage) PMID:35303417
- speck (speck): speck<lo> (adult stage, recessive, conditional) PMID:32955431
- Rel (Relish): Rel<E20> (conditional) PMID:38629438
- dnc (dunce): Pde4<dnc-1> (adult stage) PMID:39333212
- mir-276b (mir-276b stem loop): mir-276b<KO> PMID:33131172
- sni (sniffer): sni<1> (adult stage) PMID:40108451
- Rdl (Resistant to dieldrin): Rdl<CB2> (dominant, male) PMID:32339168

Phenotype: increased sleep
Phenotype that is an increase in the total amount or frequency of sleep (GO:0030431) over a given time interval, compared to wild-type. 'sleep' is defined as: 'Any process in which an organism enters and maintains a periodic, readily reversible state of reduced awareness and metabolic activity. Usually accompanied by physical relaxation, the onset of sleep in humans and other mammals is marked by a change in the electrical activity of the brain.'
Identifier: FBcv:0007513
Parent terms: is a abnormal sleep
